microRNA set: regulation of core promoter binding (GO:1904796)
Species: Rattus norvegicus
Database: miEAA, GO Annotations indirect mature

microRNAs (1):
rno-miR-200a-3p
